Curated Gene Ontology annotations of one organism
Evidence codes: EXP inferred from experiment; IDA direct assay; IEP expression pattern; IMP mutant phenotype; IPI physical interaction; ISS sequence or structural similarity

bacterial-type flagellum-dependent cell motility (biological process, GO:0071973)
- LA_3379 (Flagellar filament sheath protein): involved in, IMP PMID:22451522

symbiont-mediated disruption of host mitochondrion (biological process, GO:0033659)
- sph2 (Sphingomyelinase C 2): involved in, EXP PMID:30278102

cytoplasm (cellular component, GO:0005737)
- leuA2 (2-isopropylmalate synthase 2): located in, ISS

plasma membrane (cellular component, GO:0005886)
- feoB (Fe(2+) transporter FeoB): located in, ISS

protein-DNA complex (cellular component, GO:0032993)
- lexA (LexA repressor): part of, IPI with RefSeq:NC_004342.2 PMID:16077133; part of, IMP PMID:16077133

(R)-citramalate synthase activity (molecular function, GO:0043714)
- cimA ((R)-citramalate synthase CimA): enables, EXP PMID:15292141; enables, EXP PMID:19351325; enables, EXP PMID:18498255

2-isopropylmalate synthase activity (molecular function, GO:0003852)
- leuA2: enables, EXP PMID:15292141
- leuA1 (2-isopropylmalate synthase 1): enables, EXP PMID:15292141

RNA nuclease activity (molecular function, GO:0004540)
- LA_2843 (mRNA interferase): enables, IEP PMID:25461800

glycine-tRNA ligase activity (molecular function, GO:0004820)
- glyQS (Glycine--tRNA ligase): enables, ISS

homoserine O-acetyltransferase activity (molecular function, GO:0004414)
- metXA (Homoserine O-acetyltransferase): enables, IDA PMID:17927957; enables, EXP PMID:28581482

phosphoglycerate mutase activity (molecular function, GO:0004619)
- gpmI (Probable 2,3-bisphosphoglycerate-independent phosphoglycerate mutase): enables, ISS

protein dimerization activity (molecular function, GO:0046983)
- glyQS: enables, ISS

sequence-specific DNA binding (molecular function, GO:0043565)
- lexA: enables, IPI with RefSeq:NC_004342.2 PMID:16077133; enables, IMP PMID:16077133

Organism: Leptospira interrogans serovar Lai str. 56601
